# rhizomelic chondrodysplasia punctata type 5

Organism: Drosophila melanogaster
Source: Alliance of Genome Resources disease annotations
Evidence codes: IEA electronic annotation

A rhizomelic chondrodysplasia punctata that has material basis in autosomal recessive inheritance of homozygous or compound heterozygous mutation in the PEX5 gene on chromosome 12p13.31.

Associated genes (1):
- Pex5 (Peroxin 5): implicated via orthology, IEA based on PEX5 (Hsa)

Identifier: DOID:0110854
Synonyms: RCDP5
Parent terms: is a rhizomelic chondrodysplasia punctata
